Organism: Mus musculus
Source: Gene Ontology annotations
Aspect: biological process
Evidence codes: ISO sequence orthology

Genes annotated directly (2):
- Ccr5 (C-C motif chemokine receptor 5): involved in, ISO
- Oga (O-GlcNAcase): involved in, ISO

Further genes annotated to more specific terms (83):
- Cd226 (CD226 antigen)
- Vav1 (vav guanine nucleotide exchange factor 1)
- Arg1 (arginase, liver)
- Lamp1 (lysosomal-associated membrane protein 1)
- H2-Q7 (histocompatibility 2, Q region locus 7)
- H2-K1 (histocompatibility 2, K1, K region)
- Klri2 (killer cell lectin-like receptor family I member 2)
- Klrd1 (killer cell lectin-like receptor, subfamily D, member 1)
- Pik3c3 (phosphatidylinositol 3-kinase catalytic subunit type 3)
- Itgam (integrin alpha M)
- Raet1a (retinoic acid early transcript 1, alpha)
- Ap1g1 (adaptor protein complex AP-1, gamma 1 subunit)
- Sh2d1a (SH2 domain containing 1A)
- Klrb1c (killer cell lectin-like receptor subfamily B member 1C)
- H2-T3 (histocompatibility 2, T region locus 3)
- Il12b (interleukin 12b)
- Hspa8 (heat shock protein family A (Hsp70) member 8)
- Ptprc (protein tyrosine phosphatase receptor type C)
- H2-T23 (histocompatibility 2, T region locus 23)
- H2-D1 (histocompatibility 2, D region locus 1)
- Il12a (interleukin 12a)
- F2rl1 (F2R like trypsin receptor 1)
- B2m (beta-2 microglobulin)
- H60c (histocompatibility 60c)
- Azgp1 (alpha-2-glycoprotein 1, zinc)
- Xcl1 (chemokine (C motif) ligand 1)
- Cyrib (CYFIP related Rac1 interactor B)
- H2-Q8 (histocompatibility 2, Q region locus 8)
- Cd5l (CD5 antigen-like)
- Stap1 (signal transducing adaptor family member 1)
- Mr1 (major histocompatibility complex, class I-related)
- H2-Q10 (histocompatibility 2, Q region locus 10)
- Pomc (pro-opiomelanocortin-alpha)
- P2rx7 (purinergic receptor P2X, ligand-gated ion channel, 7)
- H2-M2 (histocompatibility 2, M region locus 2)
- Spi1 (Spi-1 proto-oncogene)
- Nectin2 (nectin cell adhesion molecule 2)
- Klrk1 (killer cell lectin-like receptor subfamily K, member 1)
- Ccl2 (C-C motif chemokine ligand 2)
- Sh2d1b2 (SH2 domain containing 1B2)
- Raet1c (retinoic acid early transcript gamma)
- Pnp (purine-nucleoside phosphorylase)
- H2-T24 (histocompatibility 2, T region locus 24)
- Il18rap (interleukin 18 receptor accessory protein)
- H2-M3 (histocompatibility 2, M region locus 3)
- H2-Q9 (histocompatibility 2, Q region locus 9)
- Sh2d1b1 (SH2 domain containing 1B1)
- Raet1d (retinoic acid early transcript delta)
- Tap2 (transporter 2, ATP-binding cassette, sub-family B (MDR/TAP))
- Stat5b (signal transducer and activator of transcription 5B)
- Slc22a13 (solute carrier family 22 (organic cation transporter), member 13)
- Klre1 (killer cell lectin-like receptor family E member 1)
- Stat5a (signal transducer and activator of transcription 5A)
- Stx7 (syntaxin 7)
- Il21 (interleukin 21)
- Fadd (Fas associated via death domain)
- H2-M11 (histocompatibility 2, M region locus 11)
- Il23a (interleukin 23, alpha subunit p19)
- Lag3 (lymphocyte-activation gene 3)
- Prf1 (perforin 1 (pore forming protein))
- Gimap3 (GTPase, IMAP family member 3)
- Ulbp1 (UL16 binding protein 1)
- H2-L (histocompatibility 2, D region locus L)
- Bid (BH3 interacting domain death agonist)
- Cadm1 (cell adhesion molecule 1)
- Klri1 (killer cell lectin-like receptor family I member 1)
- H2-M9 (histocompatibility 2, M region locus 9)
- Crtam (cytotoxic and regulatory T cell molecule)
- Gimap5 (GTPase, IMAP family member 5)
- Tyrobp (TYRO protein tyrosine kinase binding protein)
- H2-T5 (histocompatibility 2, T region locus 5)
- H60b (histocompatibility 60b)
- Cd160 (CD160 antigen)
- Pvr (poliovirus receptor)
- H2-M10.1 (histocompatibility 2, M region locus 10.1)
- Slamf6 (SLAM family member 6)
- H2-M1 (histocompatibility 2, M region locus 1)
- Raet1e (retinoic acid early transcript 1E)
- Raet1b (retinoic acid early transcript beta)
- Sell (selectin, lymphocyte)
- H2-Q6 (histocompatibility 2, Q region locus 6)
- Rasgrp1 (RAS guanyl releasing protein 1)
- Cd1d1 (CD1d1 antigen)

GO term: positive regulation of cell killing
Any process that activates or increases the frequency, rate or extent of cell killing.
Identifier: GO:0031343
Synonyms: up regulation of cell killing; up-regulation of cell killing; upregulation of cell killing
Parent terms: is a regulation of cell killing; is a positive regulation of cellular process
Regulates: positively regulates cell killing
Child terms with annotated genes: positive regulation of leukocyte mediated cytotoxicity (81); positive regulation of killing of cells of another organism (4); positive regulation of complement-dependent cytotoxicity (1)
